Organism: Mus musculus
Source: Alliance of Genome Resources disease annotations
Evidence codes: IEA electronic annotation; TAS traceable author statement

Associated genes (10):
- Cdkn1b (cyclin dependent kinase inhibitor 1B): implicated via orthology, IEA based on Cdkn1b (Rno)
- Chga (chromogranin A): marker via orthology, IEA based on CHGA (Hsa)
- Dmbt1 (deleted in malignant brain tumors 1): marker via orthology, IEA based on Dmbt1 (Rno)
- Hsd17b10 (hydroxysteroid (17-beta) dehydrogenase 10): implicated via orthology, IEA based on HSD17B10 (Hsa)
- L1cam (L1 cell adhesion molecule): marker via orthology, IEA based on L1CAM (Hsa)
- Ret (ret proto-oncogene): implicated via orthology, IEA based on RET (Hsa) | implicated, TAS (Ret<tm2.1Cos>) PMID:10675330 | marker via orthology, IEA based on Ret (Rno)
- Sdha (succinate dehydrogenase complex, subunit A, flavoprotein (Fp)): implicated via orthology, IEA based on SDH1 (Sce)
- Sdhaf3 (succinate dehydrogenase complex assembly factor 3): implicated via orthology, IEA based on SDH7 (Sce)
- Sdhb (succinate dehydrogenase complex, subunit B, iron sulfur (Ip)): implicated via orthology, IEA based on SDHB (Hsa)
- Vhl (von Hippel-Lindau tumor suppressor): implicated via orthology, IEA based on VHL (Hsa)

Shown not to apply (1):
- Ret : not implicated, TAS PMID:10675330

Further genes annotated to more specific terms (6):
Sdhd Vegfa Dlst Slc25a11 Sdhaf2 Sdhc

Disease: pheochromocytoma
An endocrine organ benign neoplasm that arises within the adrenal medulla, releasing epinephrines and norepinephrines hormones that cause either episodic or persistent high blood pressure.
Identifier: DOID:0050771
Synonyms: phaeochromocytoma; pheochromocytomas
Parent terms: is a endocrine organ benign neoplasm
Child terms with annotated genes: paraganglioma (10)
